Organism: Homo sapiens
Source: ChEA3 tissue library, retina
Content: genes co-expressed with the factor in samples of this tissue

Co-expressed genes (300):
TRDMT1, ZNF292, TRIM13, ZEB2, PHIP, BAZ2B, SLCO5A1, TTC23L, TET1, KALRN, CSRNP3, FRYL, RGS22, PTPRQ, CNTLN, N4BP2L2, ANKRD20A2P, SSBP2, ZNF704, ZBTB37, CHD7, ADGRL3, PTPRG, KANSL1L, ZBTB10,
ANKRD26P4, RORB, LRRTM3, ZNF385D, PRDM13, RFX3, RP11-1023L17.1, RP11-768G7.1, HES5, MEIS1, FAT3, TTC21B, SNX13, RP11-112L18.1, CNOT2, RP11-183E9.2, LGR4, LHX9, ANKRD36B, CTNNA3, SPINK7, ZC3H12C, ANKRD36, GJE1, PHF20L1,
ZNF660, BTNL2, RP11-598O12.1, MTHFD2L, COL6A6, SCYL3, USP6NL, PCDHB19P, THSD7A, THAP12P2, LCORL, ATF7IP, NEUROG2, SHPRH, LFNG, RP11-98H4.4, ADGRL2, ILDR2, DST, ZNF454, RPL17P19, AKAP19, ZNF713, PCDHB12, LRP6,
RIPOR2, AC073109.2, RP11-524C21.1, PGAP1, CENPC, PLEKHA1, UBR5, CREB1, AMER2, ST8SIA4, HMGB1P41, PDS5B, TUT4, MAGI1, FAM184B, ANKRD36C, RP11-342L8.2, RP11-95P9.1, CPSF6, TDRD6, RP11-441M10.1, WBP11P1, RP11-203L2.3, PGAM1P9, RP11-131K17.1,
SUGT1, LHCGR, P2RY12, NHLRC2, CNOT6L, CEP162, CEP97, RPL21P32, PLXNC1, CRYBG3, PCM1, WDFY3, PGBD4P3, MED13L, TRMT10B, RP11-428L21.2, ST13P20, PROKR1, DNAJC24, GRIK2, N4BP2, SORCS1, RP11-295P9.13, MMP16, HECTD2,
MON2, TAFA2, MRPS21P3, NPM1P41, NRARP, RP11-116O11.2, NKTR, RPL7L1P8, RP11-648L3.1, TET2, ACTG1P18, NAT8, RP11-98H4.1, IFNK, MLLT3, RP11-195B21.3, RP11-759A9.2, CLVS1, TRIM71, SCAND3P1, HSPD1P14, RP11-87N24.1, RP1-28C20.1, MYO16, GTF2IRD2B,
CFL1P7, RP11-408A13.2, DNAJA1P5, CCDC88A, PCDHB3, SENP7, CR848007.2, ADGRB3, DPY19L2P1, KCNRG, RP11-311B14.1, AC000362.1, RP11-82O2.2, RPS3AP42, TFDP2, NBEA, NAA16, SLC10A7, EPHB2, RP11-712B9.6, PPIP5K2, RP5-837I24.1, SPICE1, CTB-179I1.2, SNCAIP,
ART3, RP11-665C14.1, GLI3, QTMAN, H4C6, MED28P8, TAS2R4, DDHD1, AC092835.2, ARHGEF26, PURG, LRRC7, SEPSECS, UBN2, NPY1R, DLL1, RPS20P5, RP3-344J20.1, PHB1P13, PCDHGB9P, AC006994.1, CROCCP3, CTB-179I1.1, STON2, VENTXP7,
STAG1, ASCL2, AC145141.1, PCDHB18P, RP4-730K3.3, ATAD2B, RIF1, RP11-373N22.4, RP11-780M14.1, HDAC9, PTPRZ1, FAT4, AC005752.10, RMDN2, ZFHX4, HADHAP1, C5, POU2F1, ADGRV1, FAM13C, RP11-705C15.2, JKAMPP1, TRMT44, EIF4EP3, AC004945.1,
HDAC4, PRSS37, ANGPTL1, SNRPEP8, RP11-744O11.2, MSS51, NRXN1, PVRIG, SRGAP3, RP5-837I24.5, AC092881.1, ATM, SNX18P4, MPPED2, GLYATL1P2, STOX2, PCDHB11, HMGN2P30, NWD2, ANGEL2, BTF3P12, CDH12P2, RBM12B, FREM3, PBX1,
FBXW7, SKIDA1, FUT9, ZNF678, CCDC158, SCTR, KDM5A, HECW2, TTPA, ZNF638, ZNF608, RP11-621K7.1, RP11-10G15.4, RPL12P30, TAS2R10, RP11-3B12.4, DPY19L2, OR7E89P, PCDHGB8P, DCAF16, BHLHE22, AC000374.1, PAPOLG, RP11-885B4.2, RP11-146D12.6,
RP11-327I22.3, MED28, TAS2R43, AP000641.1, CTC-303L1.1, PHF14, HMX1, NDUFB11P1, ANKRD20A1, CTC-563A5.4, RP11-108M11.3, FAM117B, EGFEM1P, ZNF250, STAG3, SEMA5A, KCNMB4, CTD-2517O10.5, RP11-144C15.1, ZSCAN23, RP11-486G15.1, PAG1, SLC2A3P2, INO80D, ILF2P1

Transcription factor: FOXP2 (forkhead box P2)
